# retinal metabolic process

Organism: Homo sapiens
Source: Harmonizome dataset GO Biological Process Annotations 2025
Set type: biological process
Association: gene-biological process associations from curated gene annotations
Measurement: association by literature curation

The chemical reactions and pathways involving retinal, a compound that plays an important role in the visual process in most vertebrates. In the retina, retinal combines with opsins to form visual pigments. Retinal is one of the forms of vitamin A. (Gene Ontology, GO_0042574)

Genes (16):
- ALDH8A1 (aldehyde dehydrogenase 8 family member A1)
- ABCA4 (ATP binding cassette subfamily A member 4)
- CYP1B1 (cytochrome P450 family 1 subfamily B member 1)
- DHRS4L2 (dehydrogenase/reductase 4 like 2)
- DHRS4 (dehydrogenase/reductase 4)
- CYP27C1 (cytochrome P450 family 27 subfamily C member 1)
- RDH13 (retinol dehydrogenase 13)
- SDR16C5 (short chain dehydrogenase/reductase family 16C member 5)
- BCO2 (beta-carotene oxygenase 2)
- ALDH1A3 (aldehyde dehydrogenase 1 family member A3)
- RDH10 (retinol dehydrogenase 10)
- RPE65 (retinoid isomerohydrolase RPE65)
- BCO1 (beta-carotene oxygenase 1)
- RDH11 (retinol dehydrogenase 11)
- AKR1C1 (aldo-keto reductase family 1 member C1)
- AKR1C3 (aldo-keto reductase family 1 member C3)

Link: http://amigo.geneontology.org/amigo/term/GO:0042574
